Organism: Rattus norvegicus
Source: Rat Genome Database disease ontology annotations
Evidence codes: ISO sequence orthology

Genes annotated directly (1):
- Glra2 (glycine receptor, alpha 2): ISO from OMIM; ISO from ClinVar PMID:25741868

Disease: syndromic X-linked intellectual disability Pilorge type
A syndromic X-linked intellectual disability characterized by global developmental delay with variably impaired intellectual development, speech delay, and behavioral abnormalities including autism spectrum disorder that has material basis in heterozygous or hemizygous mutation in the GLRA2 gene on chromosome Xp22.
Identifier: DOID:0070422
Synonyms: MRXSP; syndromic X-linked intellectual developmental disorder, Pilorge type
Parent terms: is a syndromic X-linked intellectual disability
